Organism: Homo sapiens
Source: Comparative Toxicogenomics Database

Marker or mechanism genes (56):
- ABCB1 (ATP binding cassette subfamily B member 1): PMID 8761367
- ALK (ALK receptor tyrosine kinase): PMID 20576349, 21823617, 21859094, 22072639, 22286764
- ARID1A (AT-rich interaction domain 1A): PMID 23202128
- ARID1B (AT-rich interaction domain 1B): PMID 23202128
- ATRX (ATRX chromatin remodeler): PMID 23334666, 26523776
- AURKA (aurora kinase A): PMID 22588779
- BARD1 (BRCA1 associated RING domain 1): PMID 19412175, 23334666
- BCHE (butyrylcholinesterase): PMID 2317787
- BIRC2 (baculoviral IAP repeat containing 2): PMID 34626302
- BIRC3 (baculoviral IAP repeat containing 3): PMID 34626302
- CD44 (CD44 molecule (IN blood group)): PMID 34626302
- CDKN2A (cyclin dependent kinase inhibitor 2A): PMID 15814359
- CHD5 (chromodomain helicase DNA binding protein 5): PMID 26121086
- CHD6 (chromodomain helicase DNA binding protein 6): PMID 18577749
- CHEK2 (checkpoint kinase 2): PMID 23334666
- DBH (dopamine beta-hydroxylase): PMID 25174395
- DOCK8 (dedicator of cytokinesis 8): PMID 26121086
- ESR1 (estrogen receptor 1): PMID 27366082
- GATA3 (GATA binding protein 3): PMID 30127528
- GNAS (GNAS complex locus): PMID 20862257
- HACE1 (HECT domain and ankyrin repeat containing E3 ubiquitin protein ligase 1): PMID 22941191
- HAND2 (heart and neural crest derivatives expressed 2): PMID 30127528
- HGF (hepatocyte growth factor): PMID 16051641
- HRAS (HRas proto-oncogene, GTPase): PMID 15814359, 26121086
- IGF2BP1 (insulin like growth factor 2 mRNA binding protein 1): PMID 37246217
- IL1B (interleukin 1 beta): PMID 34626302
- ISL1 (ISL LIM homeobox 1): PMID 30127528
- KIF1B (kinesin family member 1B): OMIM 256700
- KRAS (KRas proto-oncogene, GTPase): PMID 26121086
- LIN28B (lin-28 RNA binding posttranscriptional regulator B): PMID 22941191, 23042116
- MET (MET proto-oncogene, receptor tyrosine kinase): PMID 16051641
- MMP9 (matrix metallopeptidase 9): PMID 34626302
- MT-CO2 (mitochondrially encoded cytochrome c oxidase II): PMID 15492235
- MYB (MYB proto-oncogene, transcription factor): PMID 34626302
- MYC (MYC proto-oncogene, bHLH transcription factor): PMID 34626302, 8761367
- MYCN (MYCN proto-oncogene, bHLH transcription factor): PMID 16051641, 16989911, 17283129, 18353067, 22286764
- NNAT (neuronatin): PMID 17762496
- NRAS (NRAS proto-oncogene, GTPase): PMID 23334666
- NTRK1 (neurotrophic receptor tyrosine kinase 1): PMID 16989911
- NTRK2 (neurotrophic receptor tyrosine kinase 2): PMID 16051641
- PAK4 (p21 (RAC1) activated kinase 4): PMID 29048629
- PHOX2B (paired like homeobox 2B): PMID 25174395, 30127528
- PINK1 (PTEN induced kinase 1): PMID 23334666
- PSMD14 (proteasome 26S subunit, non-ATPase 14): PMID 30871063
- PTPN11 (protein tyrosine phosphatase non-receptor type 11): PMID 23334666
- PTPN14 (protein tyrosine phosphatase non-receptor type 14): PMID 26121086
- RASSF5 (Ras association domain family member 5): PMID 18452173
- RELA (RELA proto-oncogene, NF-kB subunit): PMID 34626302
- SEM1 (SEM1 26S proteasome subunit): PMID 30871063
- SEMA3B (semaphorin 3B): PMID 17452250
- TBX2 (T-box transcription factor 2): PMID 30127528
- TERT (telomerase reverse transcriptase): PMID 26523776
- TH (tyrosine hydroxylase): PMID 25174395
- TNF (tumor necrosis factor): PMID 34626302
- TP53 (tumor protein p53): PMID 15814359
- YAP1 (Yes1 associated transcriptional regulator): PMID 26121086

Therapeutic target genes (3):
- NT5E (5'-nucleotidase ecto): PMID 34773529
- TNFSF10 (TNF superfamily member 10): PMID 16820965
- IFNB1 (interferon beta 1): PMID 16115947

Disease: Neuroblastoma
Identifier: MESH:D009447
